Phenotype: abnormal incomplete closing of the anterior neural fold
Species: Xenopus laevis
Database: Xenbase phenotype annotations
Description: Abnormally incompletely closed anterior neural fold.
Identifier: XPO:0103448
Synonyms: abnormally incompletely closed anterior neural fold

Genes whose perturbation gives this phenotype (3):
- mtss1.2.L (metastasis suppressor 1, gene 2 L homeolog): morpholino injection PMID:21471152
- mtss1.2.S (metastasis suppressor 1, gene 2 S homeolog): morpholino injection PMID:21471152
- prickle3.L (prickle homolog 3 L homeolog): mRNA injection PMID:26079437
